thymocyte apoptotic process (GO:0070242)
Mus musculus, miEAA, GO Annotations indirect mature

microRNAs (70):
- mmu-miR-105
- mmu-miR-106b-5p
- mmu-miR-10a-5p
- mmu-miR-1188-5p
- mmu-miR-1192
- mmu-miR-125b-5p
- mmu-miR-1264-3p
- mmu-miR-129-5p
- mmu-miR-138-5p
- mmu-miR-146a-5p
- mmu-miR-149-5p
- mmu-miR-150-5p
- mmu-miR-15a-5p
- mmu-miR-15b-5p
- mmu-miR-16-5p
- mmu-miR-17-5p
- mmu-miR-1907
- mmu-miR-1941-5p
- mmu-miR-195a-5p
- mmu-miR-1971
- mmu-miR-1981-5p
- mmu-miR-23a-3p
- mmu-miR-24-3p
- mmu-miR-26a-5p
- mmu-miR-27a-3p
- mmu-miR-291a-3p
- mmu-miR-294-3p
- mmu-miR-295-3p
- mmu-miR-29b-3p
- mmu-miR-302a-3p
- mmu-miR-302b-3p
- mmu-miR-302d-3p
- mmu-miR-3071-5p
- mmu-miR-3087-3p
- mmu-miR-3093-5p
- mmu-miR-3097-3p
- mmu-miR-3102-3p
- mmu-miR-3110-5p
- mmu-miR-3113-5p
- mmu-miR-322-5p
- mmu-miR-329-3p
- mmu-miR-338-5p
- mmu-miR-344-3p
- mmu-miR-344c-3p
- mmu-miR-3470b
- mmu-miR-362-3p
- mmu-miR-374b-5p
- mmu-miR-3963
- mmu-miR-466d-5p
- mmu-miR-466i-3p
- mmu-miR-466i-5p
- mmu-miR-466k
- mmu-miR-466l-5p
- mmu-miR-466q
- mmu-miR-467a-5p
- mmu-miR-495-3p
- mmu-miR-497a-5p
- mmu-miR-500-3p
- mmu-miR-501-3p
- mmu-miR-511-3p
- mmu-miR-5125
- mmu-miR-5127
- mmu-miR-541-5p
- mmu-miR-544-5p
- mmu-miR-654-3p
- mmu-miR-687
- mmu-miR-717
- mmu-miR-7b-5p
- mmu-miR-878-5p
- mmu-miR-9-5p
